# ZNF557 (zinc finger protein 557)

Organism: Homo sapiens
Source: ChEA3, GTEx co-expression library
Content: the 300 genes whose expression follows the factor's most closely across GTEx samples

Co-expressed genes (300):
ZNF490, BCDIN3D, GTF2H2C, ZNF669, CLP1, ZSWIM3, MED18, TIRAP, ASB7, KTI12, SMG8, NME6, EXO5, SMCR8, TTC9C, ZNF701, HPS6, ZNF79, CENPBD1P, SERPINE3, FADD, SLC7A6OS, NAIF1, MGAT2, RAMAC,
ZBTB3, ZNF155, TNPO3, TMPPE, ZNF619, TRIM34, PGBD4, ZNF597, CSTF1, FASTKD3, ZNF264, SPTY2D1, NIPA2, TTI2, ASTE1, EXOSC3, KLLN, ZNF845, SWSAP1, BLOC1S4, GNL3L, GCC1, USP10, PIGB, RFT1,
SLC30A6, RMI1, ZNF813, METTL18, NMI, VMA12, ISY1, ZNF93, RBBP5, ALG10, CHAMP1, PIGBOS1, FAAP24, KBTBD4, ZNF225, MTERF1, TRIM21, ZNF780A, ZNF230, SLFN12, ZBTB6, ZBTB24, MRPL53, MED1, XRN2,
VHL, SNRNP40, TMEM185B, ZNF526, MED6, ZNF852, TYW5, GMEB1, LINC01547, RAB8A, ARID3A, GTF2E1, MAD2L1BP, GATC, WRAP53, BORA, TOR1A, ZSWIM1, CDC123, TGS1, LMNB1, ABT1, LSM6, CCDC142, TMEM60,
POP1, ZNF765, TOP3A, NSUN3, DCLRE1C, NUP37, TIGAR, GTF2H2, MOB3A, ZNF830, PUS10, LHX4, SRBD1, IL10RB, DOK1, LSM12, CCDC71, NRBF2, ZNF45, GNAT2, TOR1B, CXorf38, ALG11, CHTF8, DDIAS,
CTR9, C8orf76, SAAL1, COMMD5, POMK, TIPRL, ZNF281, ZNF222, SLX4IP, DBR1, POLH, ZNF805, SNIP1, MOB1A, MED31, ZCCHC7, UBL7-DT, CARD8-AS1, CDC40, NAA60, MFAP1, ZNF674, UTP14A, ZSCAN16, GEMIN7,
ZNF699, SNX11, BCL2L12, LAT2, GABPB1, UTP23, TRIM25, NKAP, M6PR, TMEM69, HAUS8, YARS2, SCLT1, ZNF799, QTRT2, AP5B1, LLPH, VCPIP1, LCMT2, ST3GAL2, TBCC, PDSS1, ZSCAN22, KIN, ZNF224,
TASL, SCYL3, BATF, COP1, TLR6, UTP3, VPS9D1-AS1, APOBEC3F, A1BG-AS1, RP2, MRM2, FDXACB1, ACTR3, GRB2, METTL13, RNF2, ZNF611, POLR1H, B9D2, VPS26C, CCDC134, ZNF417, ALG10B, ZNF180, ZNF468,
TRIM56, DCLRE1B, PRMT5, THAP1, BACC1, TICAM2, PIK3CD-AS1, PRIM1, APAF1, ZNF319, PTRH2, DNAJC14, CYREN, LRRC57, ENTPD1-AS1, IRF2, LINC01410, VRK2, POLD3, INTS5, PGGT1B, PSMD5, VIM-AS1, MYD88, TMX1,
DDX28, MIS18BP1, BAX, ZKSCAN4, PANK2, NOP10, AP3M1, C14orf119, NSMAF, PTPN22, ARSG, QNG1, VIPAS39, SOWAHD, FBXO22, CRLF3, ALOX12-AS1, CRNKL1, ACTR2, CYB5R4, PRPF18, NIP7, APOBEC3B, SMG1P6, ZNF581,
ARPC1B, LINC00528, TLR9, RIOK2, ZC3H10, CIDEB, ZKSCAN7, ITGA4, NCF1C, RNF111, RINL, FANCB, ZNF816, C3orf38, CD53, CWF19L1, ZCCHC9, CDC26, NIN, VTI1A, ZNF81, FCF1, ZFP69B, WDCP, GTF2B,
HELB, MOCS3, FBXO5, ZNF408, PIK3CD, NUP50, CNN2, MSL3, PTAFR, ERI1, PARS2, CIAO1, SP110, UBE2J1, CCNJ, GPR132, ABHD13, ALG6, TIPE2, TEFM, BTK, ICAM3, VIRMA, C16orf54, TMEM260
